Organism: Arabidopsis thaliana
Source: Gene Ontology annotations
Aspect: molecular function
Evidence codes: IBA biological aspect of ancestor; IEA electronic annotation

Genes annotated directly (2):
- SLD1 (Fatty acid/sphingolipid desaturase): enables, IBA
- SLD2 (Fatty acid/sphingolipid desaturase): enables, IBA

Genes annotated directly: enables, IEA (14):
FAD7, FAD8, AT1G06120, FAD3, AT1G06100, FAD2, AT3G15870, ADS4, AT1G06360, FAD5, ADS1, AT1G06090, FAD6, ADS2

Further genes annotated to more specific terms (17):
- STE1 (sterol 1)
- AT5G16240 (Plant stearoyl-acyl-carrier-protein desaturase family protein)
- CYP710A3 (cytochrome P450, family 710, subfamily A, polypeptide 3)
- CYP710A2 (cytochrome P450, family 710, subfamily A, polypeptide 2)
- AT3G02620 (Plant stearoyl-acyl-carrier-protein desaturase family protein)
- AT3G02590 (Fatty acid hydroxylase superfamily protein)
- AT1G62190 (Kua-ubiquitin conjugating enzyme hybrid localization domain-containing protein)
- FTM1 (Plant stearoyl-acyl-carrier-protein desaturase family protein)
- AT3G02630 (Plant stearoyl-acyl-carrier-protein desaturase family protein)
- AT2G22890 (Kua-ubiquitin conjugating enzyme hybrid localization domain-containing protein)
- DES-1-LIKE (fatty acid desaturase family protein)
- AT5G16230 (Plant stearoyl-acyl-carrier-protein desaturase family protein)
- AT3G02610 (plant stearoyl-acyl-carrier desaturase family protein)
- CYP710A4 (cytochrome P450, family 710, subfamily A, polypeptide 4)
- SSI2 (Plant stearoyl-acyl-carrier-protein desaturase family protein)
- FADA (fatty acid desaturase A)
- CYP710A1 (cytochrome P450, family 710, subfamily A, polypeptide 1)

GO term: oxidoreductase activity, acting on paired donors, with oxidation of a pair of donors resulting in the reduction of molecular oxygen to two molecules of water
Catalysis of an oxidation-reduction (redox) reaction in which hydrogen or electrons are transferred from each of two donors, and molecular oxygen is reduced to two molecules of water.
Identifier: GO:0016717
Parent terms: is a oxidoreductase activity, acting on paired donors, with incorporation or reduction of molecular oxygen
Child terms with annotated genes: acyl-CoA desaturase activity (2); sphingolipid delta-4 desaturase activity (1); stearoyl-[ACP] desaturase activity (7); acyl-lipid omega-6 desaturase (cytochrome b5) activity (1); sphingolipid 8-(E/Z)-desaturase activity (2); sterol desaturase activity (6); palmitoyl-[glycerolipid] 3-(E)-desaturase activity (3); palmitoyl-[glycerolipid] 7-desaturase activity (1); acyl-lipid (n+3)-(Z)-desaturase (ferredoxin) activity (1); acyl-lipid omega-3 desaturase (cytochrome b5) activity (1); sn-2 acyl-lipid omega-3 desaturase (ferredoxin) activity (2)
